Transcriptional Regulation by VENTX
Homo sapiens, Harmonizome dataset Reactome Pathways 2024

Link: https://reactome.org/PathwayBrowser/#/R-HSA-8853884
Set type: pathway
Association: protein-pathway associations from curated pathways
Measurement: association by literature curation

Genes (39):
- AGO1 (argonaute RISC component 1)
- AGO3 (argonaute RISC catalytic component 3)
- AGO4 (argonaute RISC component 4)
- ANAPC1 (anaphase promoting complex subunit 1)
- ANAPC10 (anaphase promoting complex subunit 10)
- ANAPC11 (anaphase promoting complex subunit 11)
- ANAPC15 (anaphase promoting complex subunit 15)
- ANAPC16 (anaphase promoting complex subunit 16)
- ANAPC2 (anaphase promoting complex subunit 2)
- ANAPC4 (anaphase promoting complex subunit 4)
- ANAPC5 (anaphase promoting complex subunit 5)
- ANAPC7 (anaphase promoting complex subunit 7)
- CCND1 (cyclin D1)
- CDC16 (cell division cycle 16)
- CDC23 (cell division cycle 23)
- CDC26 (cell division cycle 26)
- CDC27 (cell division cycle 27)
- CDKN2A (cyclin dependent kinase inhibitor 2A)
- CEBPB (CCAAT enhancer binding protein beta)
- CSF1R (colony stimulating factor 1 receptor)
- CTNNB1 (catenin beta 1)
- EHMT1 (euchromatic histone lysine methyltransferase 1)
- EHMT2 (euchromatic histone lysine methyltransferase 2)
- FZR1 (fizzy and cell division cycle 20 related 1)
- IL6 (interleukin 6)
- LEF1 (lymphoid enhancer binding factor 1)
- MOV10 (Mov10 RNA helicase)
- NFKB1 (nuclear factor kappa B subunit 1)
- RELA (RELA proto-oncogene, NF-kB subunit)
- TCF7L2 (transcription factor 7 like 2)
- TNRC6A (trinucleotide repeat containing adaptor 6A)
- TNRC6B (trinucleotide repeat containing adaptor 6B)
- TNRC6C (trinucleotide repeat containing adaptor 6C)
- TP53 (tumor protein p53)
- UBE2C (ubiquitin conjugating enzyme E2 C)
- UBE2D1 (ubiquitin conjugating enzyme E2 D1)
- UBE2E1 (ubiquitin conjugating enzyme E2 E1)
- UBE2S (ubiquitin conjugating enzyme E2 S)
- VENTX (VENT homeobox)
